# DNA topological change (GO:0006265)

Organism: Saccharomyces cerevisiae
Source: YeastEnrichr library GO Biological Process 2018
Set type: genes annotated to a Gene Ontology biological process

Genes (11):
- MMS4 (Mms4p)
- MUS81 (Mus81p)
- RAD4 (Rad4p)
- RFA1 (replication factor A subunit protein RFA1)
- RFA2 (Rfa2p)
- RFA3 (Rfa3p)
- RMI1 (Rmi1p)
- SGS1 (ATP-dependent DNA helicase SGS1)
- TOP1 (DNA topoisomerase 1)
- TOP2 (DNA topoisomerase 2)
- TOP3 (DNA topoisomerase 3)
